Organism: Danio rerio
Source: Gene Ontology annotations
Aspect: biological process
Evidence codes: IBA biological aspect of ancestor

Genes annotated directly: involved in, IBA (6):
caly dlg1a dlg1b dlg2 dlg4b frrs1l

Further genes annotated to more specific terms (17):
neto2b, ap2m1a, lrrc7, erbin, neto1l, rab11a, grip1, ap2m1b, cacng8b, cacng8a, cacng2b, cacng5a, cacng3b, cacng4b, neto2a, cacng7a, scrib

GO term: regulation of postsynaptic membrane neurotransmitter receptor levels
Any process that regulates the the local concentration of neurotransmitter receptor at the postsynaptic membrane.
Identifier: GO:0099072
Parent terms: is a regulation of biological quality
Child terms with annotated genes: postsynaptic neurotransmitter receptor internalization (2); neurotransmitter receptor transport to postsynaptic membrane (5); postsynaptic neurotransmitter receptor diffusion trapping (7); neurotransmitter receptor localization to postsynaptic specialization membrane (3)
